microRNA set: regulation of cAMP-dependent protein kinase activity (GO:2000479)
Species: Homo sapiens
Database: miEAA, GO Annotations indirect mature

microRNAs (10):
- hsa-let-7b-5p
- hsa-miR-106b-5p
- hsa-miR-130b-3p
- hsa-miR-16-5p
- hsa-miR-17-5p
- hsa-miR-181c-5p
- hsa-miR-26b-5p
- hsa-miR-324-5p
- hsa-miR-34a-5p
- hsa-miR-421
